Organism: Homo sapiens
Source: Harmonizome dataset DisGeNET Gene-Disease Associations
Set type: disease
Association: gene-disease associations curated from genetic association studies
Measurement: genetic association by data aggregation from genome-wide association and other genetic association studies

Genes (82):
ABL1 ADO ADRB1 ADRB2 ADRB3 AGXT AIRE ALPL ANO5 ATP6V0A2 BAZ1B BEST1 BGLAP BMP2 CLCN7 CLIP2 COL1A1 CTSK DLX3 DMD DMP1 DVL1 EDN1 ELN ENPP1
ERCC2 ERCC3 FAM111A FAM20C FGF23 FLNA GBA1 GH1 GNAS GTF2E2 GTF2H5 GTF2I GTF2IRD1 GZMB GZMH HSPG2 IL11 IL4 JAK2 LEMD3 LEPR LIMK1 LPIN2 LRP4 LRP5
LRP6 LTBP3 MAPK1 MAPK3 MC4R MPL MPLKIP MYOM2 NOD2 PCNA PLCL1 PLEKHM1 PTH PTH1R RFC2 RNF113A RUNX2 SCARB2 SLC26A2 SLC29A3 SMAD3 SOST TBCE TBL2 TBXAS1
TCIRG1 TGFB1 TNFRSF11B TPO VDR VEGFA WRN

Set: Osteosclerosis
A bone remodeling disease that results_in abnormal elevated bone density or mass. (Human Disease Ontology, DOID_4254)
Link: https://www.disgenet.org/browser/0/1/0/C1510415
